# carnitine racemase activity

Organism: Escherichia coli K-12
Source: Gene Ontology annotations
Aspect: molecular function
Evidence codes: EXP inferred from experiment

Catalysis of the reaction: D-carnitine = L-carnitine.

Genes annotated directly (1):
- caiD (crotonobetainyl-CoA hydratase): enables, EXP PMID:7815937

Identifier: GO:0008809
Parent terms: is a racemase and epimerase activity, acting on hydroxy acids and derivatives
